Gene list: HIST1H2BL
Species: Homo sapiens
Database: Enrichr library huMAP
Set type: proteins that physically interact with the named protein or belong to its complex
Resource: http://proteincomplexes.org/

Genes (16):
AMPH, CALB2, CAMK2A, CDH13, CRMP1, DPYSL3, GNG2, GRIA2, HPCA, L1CAM, MAPT, NCALD, SNCB, STX1B, SYN1, VSNL1
